GO term: endoplasmic reticulum tubular network membrane
Species: Canis lupus familiaris
Database: Gene Ontology annotations
Description: The membrane of the endoplasmic reticulum tubular network.
Identifier: GO:0098826
Parent terms: is a endoplasmic reticulum membrane; part of endoplasmic reticulum tubular network
Aspect: cellular component
Evidence codes: IEA electronic annotation

Genes annotated directly (5):
- ATL1 (atlastin GTPase 1): is active in, IEA
- ATL2 (atlastin GTPase 2): is active in, IEA | located in, IEA
- ATL3 (atlastin GTPase 3): located in, IEA
- LNPK (lunapark, ER junction formation factor): located in, IEA
- RTN4 (reticulon 4): located in, IEA
